Organism: Homo sapiens
Source: Enrichr library Rare Diseases GeneRIF Gene Lists
Set type: genes associated with a disease
Resource: https://www.ncbi.nlm.nih.gov/gene/about-generif

Genes (11):
CYP1B1, PIK3CA, GNAQ, GATA1, FN1, RASA1, SDHB, VHL, RET, SDHD, AGGF1

Set: Parkes Weber syndrome
